Relations of Homo sapiens PCDH9 in curated interaction databases, through Pathway Commons

PCDH9 interacts with APBB1 (IntAct) [PMID 24284412]; ARL14 (BioGRID) [PMID 35844135]; ARL4C (BioGRID) [PMID 35844135]; BCL6 (IntAct/BioGRID) [PMID 16147992]; CEACAM21 (BioGRID) [PMID 26186194]; COP1 (BioGRID) [PMID 35084653]; CYSLTR2 (IntAct/BioGRID) [PMID 28298427]; EIF2B2 (BioGRID) [PMID 33961781]; EIF2B4 (BioGRID) [PMID 33961781]; EIF2B5 (BioGRID) [PMID 33961781]; ELAVL1 (BioGRID) [PMID 19322201]; EVA1C (BioGRID) [PMID 26186194]; FBXO2 (BioGRID) [PMID 33961781]; GJA1 (BioGRID) [PMID 34079125]; HLA-DPA1 (BioGRID) [PMID 26186194]; HRAS (IntAct/BioGRID) [PMID 30194290]; IKBIP (IntAct/BioGRID) [PMID 27173435]; KCNE3 (BioGRID) [PMID 33961781]; KRAS (IntAct/BioGRID) [PMID 30194290, 34079125]; LGALS1 (BioGRID) [PMID 33961781]; LGALS9 (BioGRID) [PMID 26186194]; MAGEA8 (BioGRID) [PMID 33961781]; MAPT (IntAct) [PMID 35063084]; MEOX2 (BioGRID) [PMID 24722188]; NRAS (IntAct/BioGRID) [PMID 30194290].
PCDH9 interacts with NXPH2 (BioGRID) [PMID 26186194]; PCDHGB1 (IntAct/BioGRID) [PMID 28514442, 33961781]; PLPPR2 (BioGRID) [PMID 26186194]; RYK (BioGRID) [PMID 21875946, 33961781]; SLC35F2 (BioGRID) [PMID 33961781]; SPSB4 (BioGRID) [PMID 33961781]; TMEM160 (BioGRID) [PMID 33961781]; TMEM74 (BioGRID) [PMID 33961781]; TNKS (BioGRID) [PMID 33961781]; TPCN2 (IntAct/BioGRID) [PMID 28514442, 33961781]; UPK2 (BioGRID) [PMID 33961781]; VSIG4 (IntAct/BioGRID) [PMID 26186194, 28514442].